Organism: Pseudomonas aeruginosa PAO1
Source: Gene Ontology annotations
Aspect: biological process
Evidence codes: IBA biological aspect of ancestor; IEA electronic annotation

Genes annotated directly (2):
- gcvP1 (glycine dehydrogenase): involved in, IBA; IEA
- gcvP2 (glycine dehydrogenase): involved in, IBA; IEA

Genes annotated directly: involved in, IEA (4):
- gcvH1
- gcvH2
- gcvT
- PA4796 (hypothetical protein)

GO term: glycine decarboxylation via glycine cleavage system
The chemical reactions and pathways resulting in the breakdown of glycine by oxidative cleavage to carbon dioxide, ammonia, and a methylene group, mediated by enzymes of the glycine cleavage complex.
Identifier: GO:0019464
Parent terms: is a glycine catabolic process
